GO term: protein K48-linked ubiquitination
Species: Caenorhabditis elegans
Database: Gene Ontology annotations
Description: A protein ubiquitination process in which a polymer of ubiquitin, formed by linkages between lysine residues at position 48 of the ubiquitin monomers, is added to a protein. K48-linked ubiquitination targets the substrate protein for degradation.
Identifier: GO:0070936
Synonyms: protein K48-linked polyubiquitination
Parent terms: is a protein polyubiquitination
Aspect: biological process
Evidence codes: IBA biological aspect of ancestor; IDA direct assay

Genes annotated directly (3):
- ufd-2 (Ubiquitin conjugation factor E4 ufd-2): involved in, IDA PMID:27669035
- Y71F9AL.10 (E3 ubiquitin-protein ligase ZNRF1): involved in, IBA
- hrdl-1 (E3 ubiquitin-protein ligase hrd-like protein 1): involved in, IBA
